MKS complex
Xenopus laevis, Gene Ontology annotations

A protein complex that is located at the ciliary transition zone and consists of several proteins some of which are membrane bound. Acts as an organiser of transition zone inner structure, specifically the Y-shaped links, in conjunction with the NPHP complex. The MKS complex also acts as part of the selective barrier that prevents diffusion of proteins between the ciliary cytoplasm and cellular cytoplasm as well as between the ciliary membrane and plasma membrane.

Identifier: GO:0036038
Synonyms: MKS module
Parent terms: is a protein-containing complex; part of ciliary transition zone
Aspect: cellular component
Evidence codes: IEA electronic annotation; ISS sequence or structural similarity

Genes annotated directly (3):
- b9d1.L (B9 protein domain 1 L homeolog): part of, ISS
- b9d2.L (B9 protein domain containing 2 L homeolog): part of, ISS
- tmem67.S (transmembrane protein 67 S homeolog): part of, IEA
